Organism: Mus musculus (genes given as human orthologs)
Source: Harmonizome dataset Allen Brain Atlas Adult Mouse Brain Tissue Gene Expression Profiles
Set type: tissue
Association: gene-tissue associations by differential expression of gene across tissues
Measurement: gene expression by in situ hybridization

High expression (614):
UBP1, ABHD13, GREM1, SYCE3, CLEC18B, WFIKKN2, KLHL22, CCT2, INTS3, OR14J1, GPR151, U2SURP, KCTD8, DLC1, KLK14, PIGB, DDX59, LRRC55, SERPINB4, FUT7, NRN1, VHL, UMPS, PRKAR2A, PTPRS,
MPI, LAMC3, MINAR1, XKR9, CNNM2, VWA3B, PCDHA5, CXXC1, CBLN2, SNRNP48, CDC23, VAV2, ZNF787, CTNNBIP1, PRKCQ, RBM12B, DUSP4, TRIM36, DCAKD, ATXN7L2, ZNF579, ACOX1, NEK6, NPTX2, NEK7,
ANO1, TMEM131L, LOC100506944, EIF3L, XRN1, NWD2, CRLF1, DCAF13, MED28, PMPCA, SPON1, ST18, PLOD2, NXT1, MMP28, SCUBE1, KLF13, CARMIL1, PLCD3, KCNJ11, PKIB, ZNF18, IQUB, ATG13, LYRM4,
SCUBE3, WDFY1, ALOXE3, CYS1, CNNM1, CHST10, PPIL6, PXYLP1, RTL6, DNM2, OR4C3, ZKSCAN1, DCPS, MARK2, TMEM127, MCUB, MME, HOATZ, ZNF512B, TASOR, AMT, PPP1R11, LRP6, MYO3B, RAD23B,
NARF, DDX41, DTX3, ST7, SLC25A42, FAM163B, FAM181B, GABBR1, MAP1B, DCTN2, NCK2, RSBN1L, MGAT4A, TMEM176B, RMC1, UTP18, CLPSL2, SLC39A11, RAP1B, CBFA2T3, TEKTL1, HJV, HTR4, ZPLD1, FAM32A,
CNMD, PYGL, DPP7, SYT15, PROX1, RSL1D1, NPR1, PUDP, MAP3K6, DENND4C, TARDBP, BABAM2, CLVS2, KLRB1, GPBP1, BLTP2, CHRNA3, NEIL1, OPRM1, TNFRSF18, LYST, LIN37, FAM3B, SPSB3, MMP10,
POU4F1, CEP112, ZMYM2, LRRTM4, CSDE1, MED25, ORAI2, SULF1, KPNB1, WFDC5, DSP, LPAR1, SLC25A34, PCDH10, CUBN, MGA, SOCS3, CFAP157, HENMT1, FDXR, MED16, TSSK4, HDGFL2, TSGA10, BRDT,
KIAA0232, CPOX, MAU2, NPR2, NECAB2, CACNB3, GDF2, CDHR5, GID4, SAXO5, PDZD11, RCC2, ZCCHC18, DNMT3L, DAPK1, FBXO21, ZNF277, NUDT13, CDK7, INSYN1, GABBR2, NTF3, SSBP1, ELFN1, PTPDC1,
ABCA12, OR4M1, NECAB3, MICOS13, CAPN13, STX5, NLRP9, WDR43, SLC35E2B, PI4KA, LRRC3B, BTNL2, NPRL3, EPHA1, EPHA7, PLCB2, UBE2D1, MED13, AMER3, CDHR4, RRM2, GKN2, MMUT, INSL6, AXIN2,
DHX35, MAP3K8, RASL10A, FREY1, WDR91, SCRN1, SMARCC2, DDIT3, KRT71, TDO2, LINGO2, USHBP1, TRIT1, CCDC97, GLG1, TRIM11, FBXW11, KBTBD12, METTL15, VPS13C, HMCN1, ARFGAP2, RALGAPA2, CCDC28A, ZFX,
ZSWIM4, DCTN4, UCHL3, AMTN, TNFRSF25, TBX22, PHF2, FAF2, PHF5A, WDR38, NTNG1, PCGF5, SHISAL1, PCNX4, VRK1, TOLLIP, NRP2, CSRP2, CFAP43, TOGARAM2, PARVB, CLDN4, SNX29, BPIFB4, UAP1L1,
CACFD1, TMEM222, SFI1, CCDC18, MTA2, SEMA3D, METTL2A, ID3, WAC, SNX31, NSUN7, STOX1, CFAP54, MRPS9, ARHGEF17, DCAF12L2, CHST14, RSPO3, PLK5, UNC5A, DOT1L, CPSF1, THSD7A, VANGL1, STUM,
NCBP2, FUBP3, PIP5K1A, CNST, ROBO1, NUP153, IRX1, ZCCHC17, COL5A3, MORN2, RFC1, MMP8, EQTN, NUP98, SLC25A41, STXBP4, TNIK, NOS2, DSG3, LY6G6C, FZD7, STK32B, POLR2A, HGH1, MSL2,
ZNF778, CERS6, RIC8A, XPR1, CRELD1, PDE12, XPO6, SEC24D, LRP1B, UTP14C, RNF114, NID1, PHF7, TNR, RGCC, KCNJ12, FTH1, MED29, GZF1, SLC38A5, SLC29A1, RYBP, AGO2, GPR4, OBSCN,
HACL2, TNRC6B, GPR160, KCNJ9, ADGRD1, TRPV4, HECTD4, REV1, UBXN1, ARL2BP, MFAP3, CDKL4, MUSK, FAM185A, ARHGAP39, H4C16, LIN28B, ODAD2, PNP, KRT76, MPHOSPH10, CDK5RAP3, TAC3, ZDHHC22, CRTC1,
ZNF146, LBH, C1QL2, NID2, CHST2, C19orf18, MTRF1L, KRT40, MAP3K2, SLC39A12, CCDC169-SOHLH2, PRDM2, CHRNB3, PCDHB8, MDFI, UMODL1, ERP27, KBTBD4, DIXDC1, SLC25A21, NSMF, ST6GALNAC1, DERL1, MPZL3, TLCD4,
NOP58, THSD7B, RPS6KA2, OTX2, GPR139, GPBP1L1, ARSJ, FLCN, STX3, RIT1, SLC2A13, CNPY1, CHORDC1, SPX, ZFAND6, SYT9, RPL26, UNC79, DUS3L, SLC25A51, GDPD5, ANKRD45, ACKR2, MAP10, C20orf96,
PDX1, MMGT1, CABLES1, VPS13B, CDK14, LAMA5, PPFIA2, RAD1, SECISBP2, KIF13A, MITF, TLR9, LRRC46, CBFB, SLC7A14, TERB2, WIPI2, RNF169, PSMB6, TTC36, MGAT4C, PSME3, PLPP4, CHMP3, TMPRSS15,
LSG1, SSNA1, OLFM4, SETBP1, TMTC2, IK, GPR179, DDX18, CHM, CPD, SHISA9, DISP3, MARCHF11, ZMYM4, NCOA3, RPL22, AP3B2, JRKL, ARL6IP5, DNASE1, NT5C1A, VSTM2B, RAB33A, TAF1, MMD2,
FBXO25, PPP1R13B, PSMA1, ULK4, GPR132, SELP, PRRC2C, RASL11A, PNKP, CHID1, HEPHL1, MTMR12, TAB1, KDM4C, C2CD5, LHFPL2, OFD1, SMOC2, DDAH1, DDX21, PLA2G2F, IRF2, TCP11L2, PRDM5, HERPUD1,
IQGAP2, CYP7B1, GNA13, CWF19L2, ATG4B, DGAT2, RNF135, SMARCD1, NLRC5, SERPINF2, RIN3, FHAD1, CCL25, GSTM2, TTC16, VGLL2, SORBS1, ZAP70, CHFR, LCN2, WIPF2, PIP5K1B, KMT5A, DNAL1, NT5E,
RELCH, FAM20A, CFP, NSG2, TNFAIP2, SACK1A, KCNH8, ABHD17C, GABRA4, KCNJ3, LOC100129520, DYNC1LI1, SAFB, AGFG1, DXO, TRMU, CTNNB1, TIA1, MAOA, VPS9D1, WDCP, RAB40B, HNRNPU, HBP1, OSBPL2,
PCOLCE, VCF1, NDC1, TRAPPC11, SLC25A27, LHFPL3, EPHA8, CIB4, FNIP2, EHMT1, DNAAF3, ADAMTSL1, TEX38, MTG2, GLI2, TOB1, HMGCLL1, IGF1R, TRIM32, POLL, RAMP3, SYNJ2BP, ARMCX6, PRPF40B, CIITA,
CDH9, NALCN, DUS4L, SYBU, PRRG1, RAPSN, OR2AG1, MAS1, ID1, ELP1, DEF8, CIRSR, KISS1R, PAPOLG, DNAJC4, SIPA1L2, ARMCX2, ZNF354C, NTNG2, SCML4, PTCHD4, PLEKHG1, GSS, CTNS, CCAR1,
TANC2, SNTB1, SEMA5A, ZIC1, IL1RAP, SLC25A29, TOX4, JMJD1C, RCN3, SAFB2, ACBD7, TMEM74, NXT2, PRDM1

Low expression (608):
TMC2, IL20RB, AGTR1, SLC16A14, SGCD, MUC6, SSTR3, TRDN, CTF1, KRT7, UGP2, DEPDC1B, WDR18, B4GALT6, TSSC4, PPP1R7, TMEM128, TAF1D, FGF20, FAIM, DLX2, TRAF3IP3, CCKBR, GNAZ, NAA10,
JAML, ATP12A, RAX, STN1, GABRP, GPT, PFKFB2, SLC16A8, CRLS1, CMTM3, TXK, LRP2BP, LSM4, CHRM4, IAPP, ZG16, KCNV2, HARS1, CCN2, SAMD15, SLC31A2, GPR87, TMEM140, STIL, BLM,
GLP2R, ZBTB48, OTOL1, CANT1, TMEM218, PRKCI, FGF19, PXN, TRAPPC1, HLA-A, CCDC70, TNFRSF12A, GSTA3, OCM, SLC16A4, CCKAR, FLI1, SLC35A4, PAPOLA, L2HGDH, MCM5, LCK, TNN, ABHD11, DPF2,
MEFV, PRIMPOL, PIF1, GRIN3B, SATB2, PMCH, GLIS2, OR51D1, DOK5, NEUROD4, NSUN5, DLX5, RARRES1, ADRB2, SLC26A8, SLC11A2, SLC32A1, LGALS2, FBXO2, HES6, CAMKMT, SLC16A6, CAVIN2, GTF2H4, CRYBB1,
SLC19A2, CCDC14, TIRAP, CBY3, GMFB, ADCY3, SAA1, DNAJB12, ENTPD6, NR1I3, PTPRT, SIGMAR1, ALKBH4, CXCL16, INTS7, SINHCAF, SLC35B2, GALNT11, DAB2, CA1, PROCR, MEIS2, DMWD, FBN2, TIMM50,
HIP1, LARP7, ADAM7, MFSD6L, NAALAD2, IGF2BP3, GJD2, BID, SPATA16, VAMP8, GOLGA4, CNR2, DPYSL4, COL23A1, TNF, SNRNP27, FHL5, GPR174, MTF1, CNOT4, GBA1, GDF7, PFKFB3, XK, FBLN5,
ETV3, ADAM19, GPR84, LINS1, F7, BAIAP2L2, MSRB2, FGL2, HTRA1, NHERF4, BCKDK, HNF1B, FBF1, CRP, AP1G2, TSGA10IP, MPZ, PTGIR, ERICH6, GRHPR, GNG11, PDZK1IP1, SLC30A4, TFAP2A, NQO2,
E2F4, PKIG, EPS15L1, PARP3, ASGR1, VILL, SBNO1, PLLP, ETV6, CCNB1, RAB19, RUNDC1, SIX1, ELOVL3, BRAT1, DEPP1, GUCA1B, MS4A6A, MELK, RAB2B, ZNF770, CDKN2B, ARX, NUAK1, CASP14,
ELL3, STBD1, CDC34, ADAM2, LRRTM3, CERCAM, RYK, OVCH2, CHRNB1, CTH, TFEC, IL2RG, MCRIP2, BBLN, RBM19, THTPA, ADGRL2, FKBP7, BFSP1, ZNF654, SPMIP3, HTR3B, PNMT, MYH11, PAH,
LAS1L, OAZ3, PDLIM1, FIMP1, MMRN2, FOXD4, COL6A1, PPID, KCNMB3, HLCS, SRMS, CRYGB, GFUS, SERPINI1, CMTM4, PLA2G4A, HAS2, FOXJ3, ZNF202, MAPRE1, WASHC1, DNAJC16, GAD2, ARHGEF12, CRHR1,
ADA, MUC5B, APLNR, KLK3, RRP36, CRISPLD2, CPLX4, CLDN14, SLC45A3, NR4A1, CCN3, ELOC, APOA2, SAP18, PDE6D, TMC1, DHCR7, NAPRT, MYPN, TMEM120B, UGT2B10, MPO, SLA, LIAS, NLRP10,
CLIP4, CLDN8, LSM2, ACTC1, XIRP1, NUBP1, DSG1, WEE2, LIPM, NT5C1B, MAT1A, ADAMTSL5, SLC4A10, MTBP, PLAAT3, OR8H1, ADGRF2P, ACADL, ZFP82, BRPF3, HDDC2, MUC13, DYNC1I1, FGFRL1, TUT7,
TMEM267, LMX1B, HIRIP3, HEMK2, ZNF580, ANGPTL1, TNFAIP3, PRKCZ, CAMK2G, PPP2CA, WNT10B, KIFC1, SEPTIN14, DEF6, ESYT1, HOXB13, HS3ST2, AQP9, TSC22D1, CRACR2A, LEFTY1, SPON2, P2RX3, ZC3HC1, LYZL1,
CDT1, AP4B1, ZNHIT1, EMD, MRPS12, ALG9, COX6B2, JARID2, ITPRIP, RTN2, RPS13, FOXB1, OR5A1, RBCK1, PRELID3A, LMO2, C8orf33, GAD1, PCDHB14, DKKL1, SSH2, ESRP2, SEMA4A, OMG, IL36R,
SLC51A, TAP2, PDCD11, SF3A1, HMOX1, ACTA1, GNB5, ADAMTS14, EMILIN2, TMEM97, TENT5A, PIGZ, STAT5B, RARA, NUDT21, NEGR1, EEFSEC, PAX8, TMCC3, EVA1C, RFTN2, CLPTM1L, ARHGDIG, CD302, YIPF7,
OTP, UBL5, PIN4, MZT2A, OTUD6B, PDE4A, TSSK2, PP2D1, TMEM101, ZCWPW2, NAA60, GPANK1, PPM1J, ARHGEF39, TERF2IP, STAC2, FRS3, TOR4A, ADAMTS1, TNFRSF21, EFNA3, ARHGAP26, ANKRD49, GUCY2F, VIL1,
AKAP6, GAL3ST4, ZCWPW1, TMEM234, CUL4A, NELFE, CSRNP2, FBLN2, MYDGF, TNPO1, TRIB2, ASPH, RELB, PRPF8, RPP14, SGO1, LCMT1, FGR, LXN, ASB2, TMEFF1, CREB3L3, PGR, FAF1, TEX10,
TIMM17A, TUT1, KCNC4, MRPL45, TRNAU1AP, TRH, EIF4A3, FFAR4, USP25, UCN3, FSCN2, SLC22A13, GZMH, SLC9A3, RUSC1, PRMT2IP, MTMR9, RABEP2, KASH5, PAM16, SDF2L1, WWC2, CYB561A3, CEP162, BMAL2,
VTA1, OXT, GRIPAP1, SIGLEC10, DET1, SCN11A, INHBC, BEST2, TESMIN, ZCCHC8, PNOC, LCN8, ADAM33, EIF6, AAMDC, TAX1BP1, TRIM25, SCO1, CD4, BOLL, EPS8L3, MTERF2, DTYMK, BCR, UBE2L6,
PIPOX, PDGFB, IL17RD, PITX3, LRRC8E, HOXC11, ENTR1, BFSP2, TRAPPC2L, PRSS23, HABP4, CCS, PI15, GHRHR, PCNA, RGS19, SSBP2, IL36B, RHCG, ZNRF2, AR, ACTL6B, TMBIM4, ITFG1, ANO9,
GREM2, PROSER1, KRT28, SAMD3, TASL, ERBB2, HNF1A, TMEM125, SLC35D3, LLPH, TFCP2L1, RCAN1, RAB7B, SH2B2, SSTR5, HIPK4, PROC, AQP5, POLR3A, DND1, EVA1B, TEAD2, CASP9, SOFU1, KRTAP15-1,
SCAMP3, FANCM, RBL1, VKORC1L1, PLEKHA1, ARHGAP25, KREMEN2, NPHS2, KIF23, SLCO4A1, SERPINE1, ZNF595, S100G, ALOX12B, MYBBP1A, ATP2B4, LRRC26, ATAD2B, SELE, ST3GAL3, PSMA8, MEP1A, ARHGAP22, SDR9C7, NOM1,
RCCD1, HEPACAM, NFIL3, SH3BP5L, ELOA, ABCC1, GPR85, CHAD, ALOX5AP, TMEM14C, LGALS4, MSLN, ITIH1, ACSL5, FDX1, OSBPL6, ARMH3, THG1L, SEL1L, MATCAP2, FANCA, PPARG, EXTL1, DFFA, VPS37B,
BCL7B, IGF1, RAD17, PHLDB1, BACC1, TMEM147, SLC19A3, SLC28A2, SLAMF7, APLF, TXLNA, LDLRAP1, ACP7, CDH1, DOP1B, SRGAP3, EPHB4, MNS1, ZNF777, TBXAS1, SART3, CELSR2, STX1B, OVCA2, TMEM65,
HESX1, UPK1A, COX11, RNF139, ACKR1, RIOK1, DHRS3, FAM241B

Set: Lateral habenula
